Pathway: pentazocine pharmacodynamics pathway
Species: Homo sapiens
Database: Rat Genome Database Pathway Ontology annotations
Description: The pathway of pentazocine-target interaction and of the biochemical or physiological responses to drug. Pentazocine is an opioid analgesic used to treat moderate to more severe pain. Genetic variations can cause differences in the response of the organism to the drug.
Identifier: PW:0001887
Parent terms: is a pentazocine drug pathway
Evidence codes: EXP inferred from experiment

Genes annotated directly: EXP from SMPDB (30):
- GRIN1 (glutamate ionotropic receptor NMDA type subunit 1)
- ATP1A3 (ATPase Na+/K+ transporting subunit alpha 3)
- CACNA2D2 (calcium voltage-gated channel auxiliary subunit alpha2delta 2)
- ATP1A4 (ATPase Na+/K+ transporting subunit alpha 4)
- OPRM1 (opioid receptor mu 1)
- SLC6A4 (solute carrier family 6 member 4)
- CHRNB2 (cholinergic receptor nicotinic beta 2 subunit)
- HTR1A (5-hydroxytryptamine receptor 1A)
- FXYD2 (FXYD domain containing ion transport regulator 2)
- SCN1B (sodium voltage-gated channel beta subunit 1)
- DRD1 (dopamine receptor D1)
- CACNA1A (calcium voltage-gated channel subunit alpha1 A)
- ADRA1A (adrenoceptor alpha 1A)
- ATP1B1 (ATPase Na+/K+ transporting subunit beta 1)
- ATP1A2 (ATPase Na+/K+ transporting subunit alpha 2)
- ATP1B3 (ATPase Na+/K+ transporting subunit beta 3)
- ATP1B2 (ATPase Na+/K+ transporting subunit beta 2)
- PCSK2 (proprotein convertase subtilisin/kexin type 2)
- GRIN2A (glutamate ionotropic receptor NMDA type subunit 2A)
- POMC (proopiomelanocortin)
- GRIN3A (glutamate ionotropic receptor NMDA type subunit 3A)
- ATP1A1 (ATPase Na+/K+ transporting subunit alpha 1)
- SCN10A (sodium voltage-gated channel alpha subunit 10)
- KCNIP2 (potassium voltage-gated channel interacting protein 2)
- SLC6A2 (solute carrier family 6 member 2)
- CACNB1 (calcium voltage-gated channel auxiliary subunit beta 1)
- KCND2 (potassium voltage-gated channel subfamily D member 2)
- SLC6A3 (solute carrier family 6 member 3)
- CHRNA4 (cholinergic receptor nicotinic alpha 4 subunit)
- ATP1B4 (ATPase Na+/K+ transporting family member beta 4)
